# V5R.pp

Organism: Caenorhabditis elegans
Source: Alliance of Genome Resources curated wild-type expression

post-embryonic cell of pedigree V5R.pp

Genes expressed here (1):
- ztf-6 (Zinc finger protein ztf-6): (L2 larva Ce, in situ reporter) PMID:29301976; (L1 larva Ce, in situ reporter) PMID:29301976

Identifier: WBbt:0007469
Parent terms: is a post-embryonic cell
